GO term: NK T cell proliferation
Species: Mus musculus
Database: Gene Ontology annotations
Description: The expansion of a NK T cell population by cell division.
Identifier: GO:0001866
Synonyms: natural killer T cell proliferation; natural T cell proliferation; NK T lymphocyte proliferation; NK T-cell proliferation; NK T-lymphocyte proliferation; NKT cell proliferation
Parent terms: is a alpha-beta T cell proliferation; is a NK T cell activation
Aspect: biological process
Evidence codes: IDA direct assay; IMP mutant phenotype

Genes annotated directly (3):
- Il15 (interleukin 15): acts upstream of or within, IMP PMID:10704459
- Elf4 (E74 like ETS transcription factor 4): involved in, IDA PMID:12387738
- Myc (Myc proto-oncogene, bHLH transcription factor): involved in, IMP (occurs in thymocyte) PMID:19423665; IMP (occurs in liver) PMID:19423665; IMP (occurs in spleen) PMID:19423665
